# transcriptional start site selection at RNA polymerase II promoter

Organism: Sus scrofa
Source: Gene Ontology annotations
Aspect: biological process
Evidence codes: IEA electronic annotation

Any process involved in the selection of the specific location within the template strand of an RNA polymerase II promoter for hybridization of the cognate ribonucleotides and formation of first phosphodiester bond within the nascent transcript.

Genes annotated directly (1):
- GTF2B (general transcription factor IIB): involved in, IEA

Identifier: GO:0001174
Parent terms: is a DNA-templated transcriptional start site selection; part of transcription initiation at RNA polymerase II promoter
